pole plasm protein localization (GO:0007318)
Drosophila melanogaster, FlyEnrichr library GO Biological Process GeneRIF

Set type: genes linked to the term through PubMed papers that mention both

Genes (12):
mon2, Lasp, vls, sgg, 45949, mira, EndoB, tud, slmb, 34884, par-1, osk
